# Cataract and cardiomyopathy

Organism: Homo sapiens
Source: Enrichr library Rare Diseases AutoRIF Gene Lists
Set type: genes associated with a disease
Resource: https://amp.pharm.mssm.edu/geneshot/

Genes (15):
- ABHD12 (abhydrolase domain containing 12, lysophospholipase)
- AGK (acylglycerol kinase)
- CHKB (choline kinase beta)
- CYP2U1 (cytochrome P450 family 2 subfamily U member 1)
- DDHD1 (DDHD domain containing 1)
- DDHD2 (DDHD domain containing 2)
- DGKE (diacylglycerol kinase epsilon)
- PCYT1A (phosphate cytidylyltransferase 1A, choline)
- PNPLA6 (patatin like domain 6, lysophospholipase)
- POLE (DNA polymerase epsilon, catalytic subunit)
- PTDSS1 (phosphatidylserine synthase 1)
- SERAC1 (serine active site containing 1)
- SLC25A24 (solute carrier family 25 member 24)
- SLC25A4 (solute carrier family 25 member 4)
- TAFAZZIN (tafazzin, phospholipid-lysophospholipid transacylase)
